GO term: chloride:monoatomic cation symporter activity
Species: Arabidopsis thaliana
Database: Gene Ontology annotations
Description: Enables the transfer of a solute or solutes from one side of a membrane to the other according to the reaction: cation(out) + Cl-(out) = cation(in) + Cl-(in).
Identifier: GO:0015377
Parent terms: is a chloride transmembrane transporter activity; is a monoatomic anion:monoatomic cation symporter activity
Child terms with annotated genes: sodium:chloride symporter activity (1); potassium:chloride symporter activity (1)
Aspect: molecular function
Evidence codes: IEA electronic annotation

Genes annotated directly (1):
- CCC1 (cation-chloride co-transporter 1): enables, IEA
